Cell type: Exhausted T(Tex) cell, Undefined, Pan-cancer
Species: Homo sapiens
Database: CellMarker 2.0
Cell Ontology: CL:0011025
Papers: Pan-cancer single-cell landscape of tumor-infiltrating T cells. Science (New York, N.Y.) 2021 (PMID 34914499)
Tissue: Undefined
Condition: Pan-cancer

Marker genes (5):
- TNFRSF9 (TNF receptor superfamily member 9): experiment (PMID 34914499)
- TOX (thymocyte selection associated high mobility group box): experiment (PMID 34914499)
- ENTPD1 (ectonucleoside triphosphate diphosphohydrolase 1): experiment (PMID 34914499)
- CTLA4 (cytotoxic T-lymphocyte associated protein 4): experiment (PMID 34914499)
- TIGIT (T cell immunoreceptor with Ig and ITIM domains): experiment (PMID 34914499)
